Transcription factor: KLF9 (KLF transcription factor 9) (part 5 of 7)
Species: Homo sapiens
Database: UniBind robust binding sites
Method: ChIP-seq peaks with a well-placed motif match, within 1000 bases of a transcription start site; from most of the collection's experiments

Genes with a site, most supported first, continued:
B3GALT9, GGTA1, RABGAP1, ENSG00000286718, NEK6, PSMB7, MIR181A2HG, GOLGA1, SCAI, HSPA5, HSPA5-DT, ANGPTL2, STXBP1, AL162586.2, AK1, ST6GALNAC6, ST6GALNAC4, DPM2, DNM1, DYNC2I2, PHYHD1, LINC01503, PRRX2, UBE2V1P4, TOR1A,
ENSG00000288956, NCS1, FAM78A, POMT1, UCK1, NTNG2, GTF3C4, DDX31, MIR548AW, GTF3C5, LOC105376306, GBGT1, ENSG00000285245, RPL7A, ADAMTSL2, SARDH, BRD3OS, WDR5, ENSG00000273249, RNU6ATAC, PPP1R26, UBAC1, PMPCA, ENTR1, EGFL7,
DIPK1B, SNORA17B, ENSG00000273066, RABL6, CCDC183-AS1, PTGDS, ENSG00000284341, CLIC3, DPP7, MIR3621, SSNA1, ANAPC2, TMEM203, NDOR1, RNF224, STPG3-AS1, NRARP, MRPL41, ARRDC1, ENSG00000283411, GTPBP6, PPP2R3B, AL732314.6, SLC25A6, ENSG00000169093,
CD99, ARSD, PRKX, SHROOM2, WWC3, PRPS2, RAB9A, GPM6B, GEMIN8, MOSPD2, FANCB, CTPS2, REPS2, PPEF1, PDHA1, RPS6KA3, PRDX4, EIF2S3, TAB3, PRRG1, ENSG00000250349, DYNLT3, RPGR, ENSG00000238123, BCOR,
MED14, ENSG00000234636, DDX3X, MAOA, FUNDC1, KDM6A, ENSG00000231566, KRABD4, SLC9A7, JADE3, ENSG00000288759, NDUFB11, RBM10, ARAF, ENSG00000289890, SYN1, PORCN, PORCN-DT, TBC1D25, RBM3, WDR13, WAS, SUV39H1, AC231533.1, HDAC6,
PCSK1N, SLC35A2, PIM2, GRIPAP1, TFE3, PRAF2, WDR45, ENSG00000288053, MAGIX, ENSG00000279422, PLP2, SYP, PPP1R3F, ENSG00000286181, ENSG00000290184, NUDT10, NUDT11, TSPYL2, AL591212.1, HUWE1, FAM120C, APEX2, VCF2, ENSG00000227486, SPIN2B,
AL022157.1, ZXDB, AMER1, AL356317.2, STARD8, PJA1, EDA, IGBP1, FOXO4, TAF1, RTL5, PHKA1, FTX, ENSG00000277922, SLC16A2, RLIM, BRWD3, LOC124905202, APOOL, DIAPH2, TSPAN6, ARMCX1, ARMCX3, ENSG00000228275, GPRASP1,
RAB9B, ENSG00000288597, ZCCHC18, RNF128, MORC4, TSC22D3, NCBP2L, MID2, COL4A6, IRS4, ENSG00000237863, ACSL4, ENSG00000289365, ALG13, PLS3, WDR44, PGRMC1, SLC25A43, SEPTIN6, ENSG00000279601, UPF3B, LAMP2, CUL4B, MCTS1, XIAP,
STAG2, APLN, LOC105373334, ZDHHC9, BCORL1, ZNF280C, ENSG00000225046, ENSG00000274775, ENSG00000290740, ENOX2, STK26, HS6ST2, SMIM10, RTL8B, RTL8C, INTS6L, INTS6L-AS1, FHL1, MAP7D3, ARHGEF6, ATP11C, FMR1, FMR1-AS1, ENSG00000274086, IDS,
ENSG00000241489, NSDHL, CETN2, ZNF185, LOC105373373, DUSP9, SLC6A8, PDZD4, NAA10, IRAK1, MIR718, MECP2, RPL10, AC245140.2, GDI1, PLXNA3, FUNDC2, CMC4, BRCC3, MTCP1, SPRY3, TMLHE, LINC01409, ENSG00000291215, ENSG00000272438,
KLHL17, AL645608.7, ENSG00000217801, AL645608.8, RNF223, LINC01342, TTLL10, TNFRSF18, TNFRSF4, MIR6727, AL139287.1, AURKAIP1, CCNL2, MRPL20-AS1, MRPL20, ENSG00000225905, ANKRD65, TMEM278, TMEM240, SSU72, SSU72-AS1, MMP23B, CDK11A, ENSG00000227775, ENSG00000290854,
CFAP74, GABRD, ENSG00000269896, PLCH2, WRAP73, ENSG00000227589, TP73-AS2, AL365330.1, LRRC47, HES2, ESPN, AL031848.1, PLEKHG5, NOL9, TAS1R1, DNAJC11, RNU1-8P, ENSG00000237728, TNFRSF9, PARK7, ERRFI1, ENSG00000238290, SLC45A1, MIR6728, ENSG00000289914,
LINC02606, TMEM274P, UBE4B, DFFA, ENSG00000272078, SRM, MTOR, AL031731.1, FBXO2, FBXO44, FBXO6, RNU5E-4P, TNFRSF1B, MIR7846, MIR4632, AC254633.1, ENSG00000288927, TMEM51, TMEM51-AS1, AGMAT, PLEKHM2, SLC25A34, ENSG00000237938, ENSG00000224321, SPEN,
SPEN-AS1, ZBTB17, HSPB7, AL451042.1, ARHGEF19, AL109627.1, ENSG00000186301, CROCC, MFAP2, PADI2, IGSF21, ENSG00000280222, MRTO4, EMC1, HTR6, OTUD3, UBXN10, PLA2G2C, LOC124903871, CAMK2N1, ENSG00000289402, DDOST, KIF17, EIF4G3, AL031005.2,
ENSG00000236216, LINC02596, ENSG00000285873, WNT4, MIR4253, LUZP1, ENSG00000289014, HTR1D, TCEA3, E2F2, MDS2, LOC107984928, RPL11, PITHD1, ELOA-AS1, ENSG00000289835, FUCA1, MYOM3, ENSG00000230703, IL22RA1, GRHL3, ENSG00000232298, STPG1, NIPAL3, RPL26P8,
SRRM1, AL445648.1, RUNX3, AL445471.2, MIR4425, PAFAH2, EXTL1, CNKSR1, ZPLD2P, LIN28A, RPS6KA1, NUDC, KDF1, SLC9A1, SYTL1, LOC105376892, FGR, AL445490.1, IFI6, PPP1R8, ENSG00000286433, THEMIS2, SMPDL3B, AL353622.2, MED18,
RCC1, SNHG3, SNORA73A, TAF12, ENSG00000229388, AL360012.1, RNU11, GMEB1, OPRD1, ENSG00000237934, PTPRU, AL137857.1, AL137027.1, LINC01778, LOC400748, PUM1, NKAIN1, SNRNP40, ZCCHC17, COL16A1, DCDC2B, LCK, TSSK3, FAM229A, ZBTB8A,
RBBP4, TSLIG1, AC114489.1, FNDC5, TMEM54, ENSG00000278997, GJA4, TMEM35B, ENSG00000284773, SFPQ, TEKT2, LOC100128093, COL8A2, UBE2V2P4, LSM10, OSCP1, AL596257.1, GRIK3, MIR6732, DNALI1, ENSG00000237749, GNL2, AL513220.1, RSPO1, AIRIM,
ENSG00000230955, INPP5B, AL354702.2, NDUFS5, BMP8A, AL035404.2, ENSG00000289711, PPIE, TRIT1, RLF, ZNF684, KCNQ4, CTPS1, EDN2, LOC128125817, RIMKLA, CCDC30, PPIH, CLDN19, ZNF691, ZNF691-DT, ATP6V0CP4, AC099795.1, C1orf210, MED8,
SZT2, KDM4A, ENSG00000284989, IPO13, ENSG00000288573, DPH2, SLC6A9, ERI3, RNU5F-1, RNU5D-1, DYNLT4, ENSG00000290041, BTBD19, HPDL, MMACHC, CCDC163, TMEM69, KLHL27, PIK3R3, LRRC41, NSUN4, ENSG00000291138, KNCN, MOB3C, ATPAF1,
PDZK1IP1, AL135960.1, TAL1, STIL, CMPK1, TRABD2B, SLC5A9, RPL21P25, BEND5, AGBL4, ELAVL4-AS1, LOC105378710, LINC02808, DMRTA2, AL049637.2, TTC39A, TTC39A-AS1, EPS15-AS1, KTI12, AL445685.1, ENSG00000285839, AL513218.2, GPX7, SHISAL2A, PODN,
MAGOH, MAGOH-DT, LRP8, ENSG00000225675, ENSG00000230138, LDLRAD1, MRPL37, CYB5R5, ACOT11, PRKAA2, OMA1, AL035411.3, TACSTD2, MYSM1, FGGY, HSD52, HOOK1, LINC01748, LOC101926964, NFIA-AS2, NFIA, NFIA-AS1, AC099791.4, RNA5SP49, ALG6,
ITGB3BP, EFCAB7, ROR1, ENSG00000185031, LINC01359, ENSG00000290094, PDE4B, SGIP1, C1orf141, IL12RB2, RPE65, DEPDC1, DEPDC1-AS1, LRRC7, LRRC40, SRSF11, AL353771.1, CTH, LINC01788, NEGR1, AL513166.1, ERICH3, CRYZ, TYW3, MSH4,
ST6GALNAC3, ST6GALNAC5, PIGK, ENSG00000289212, AK5, USP33, NEXN, NEXN-AS1, DNAJB4, AC103591.3, IFI44, ENSG00000233008, RPF1, ENSG00000289881, LPAR3, MCOLN3, AC092807.2, ZNHIT6, ODF2L, ENSG00000286758, GTF2B, LRRC8B, AL596214.1, AL391497.1, BARHL2,
ZNF644, EPHX4, ENSG00000289483, RPAP2, GLMN, RPL5, DR1, ENSG00000223745, ENSG00000224093, AC093117.1, MIR378G, SLC44A3, SLC44A3-AS1, ALG14, DPYD, MIR137HG, MIR137, MIR2682, AC104453.1, SNX7, ENSG00000280040, PLPPR5, PLPPR5-AS1, PLPPR4, PALMD,
DBT, ENSG00000230287, RTCA, ENSG00000224616, GPR88, ENSG00000230402, AC104506.1, OLFM3, RNPC3, RNPC3-DT, SEPTIN2P1, NTNG1, VAV3, VAV3-AS1, PRPF38B, ENSG00000290126, CELSR2, MYBPHL, PSMA5, AL355310.3, ENSG00000228703, GSTM4, GSTM2, AL450468.2, SLC6A17,
KCNA2, CHI3L2, CIMAP3, KCND3-IT1, KCND3-AS1, AL603832.1, TAFA3, PHTF1, RSBN1, AL137856.1, SYT6, LOC100421116, BCAS2, SIKE1, NGF, AL136376.1, LINC02868, LOC105378933, AL139420.2, WARS2, WARS2-AS1, AL359915.1, LINC01780, REG4, NOTCH2,
RNVU1-4, SRGAP2C, RUMY2, EMBP1, AL592494.2, AC239800.2, RNVU1-15, LINC01145, GPHRA, NBPF25P, POLR3C, RNF115, AC243547.2, TXNIP, HJV, NOTCH2NLA, GPHRB, RNVU1-3, NOTCH2NLB, PDE4DIP, ENSG00000206828, LINC00869, H3C13, H2BC18, H2AC21,
PLEKHO1, ANP32E, RNU2-17P, CA14, AC242988.1, MRPS21, PRPF3, FALEC, ADAMTSL4, RN7SL473P, RN7SL600P, MCL1, LOC107985203, GOLPH3L, AL590133.1, ANXA9, SEMA6C, ENSG00000289288, LYSMD1, ENSG00000163156, TMOD4, PSMD4, PSMB4, RIIAD1, MRPL9,
OAZ3, TDRKH, TDRKH-AS1, C2CD4D, THEM4, S100A8, ENSG00000238279, S100A16, S100A14, S100A1, S100A13, NPR1, JTB, JTB-DT, NUP210L, IL6R, UBE2Q1-AS1, CHRNB2, LOC107985206, KCNN3, PMVK, AL451085.1, PBXIP1, TRIM46, MUC1,
THBS3-AS1, MIR92B, GBA1LP, GBA1, ENTREP3, SCAMP3, FDPS, GON4L, SYT11, KHDC4, RXFP4, ARHGEF2-AS1, LOC105371729, SSR2, SLC25A44, PAQR6, TSACC, CCT3, RHBG, AL139130.1, MIR9-1, TTC24, HAPLN2, AL365181.3, AL590666.4,
AL590666.3, MRPL24, HDGF, PRCC, INSRR, NTRK1, PEAR1, CADM3, ENSG00000279430, AL121987.1, KCNJ9, ATP1A2, CASQ1, PEA15-AS1, DCAF8, DCAF8-DT, COPA, NCSTN, NHLH1, USF1, ENSG00000289121, NDUFS2, ADAMTS4, TOMM40L, SDHC,
AL592295.4, AL592295.5, AL831711.1, HSPA6, OLFML2B, NOS1AP, UHMK1, PBX1, LRRC52, AL356441.1, TMCO1, ENSG00000224358, UCK2, MAEL, ILDR2, ENSG00000227907, RCSD1, AL031733.2, MPZL1, ENSG00000285622, SLC19A2, Z99572.1, SCYL3, KIFAP3, NTMT2,
PRRX1, PIGC, TNFSF18, ANKRD45, ENSG00000285777, DARS2, CENPL, MRPS14, TNR, ENSG00000230777, COP1, ENSG00000236021, BRINP2, CRYZL2P, ANGPTL1, TOR3A, AXDND1, ENSG00000227141, TDRD5, CEP350, AL353708.1, KIAA1614, AL358393.1, AL355482.1, RNASEL,
LINC01686, RGS8, NPL, RNA5SP71, TSEN15, AL078645.1, EDEM3, NIBAN1, LOC124904471, PTGS2, ENSG00000273129, PLA2G4A, BRINP3, BRINP3-DT, AL391645.1, RGS2, CDC73, B3GALT2, KCNT2, ASPM, LINC00862, CAMSAP2, INAVA, PKP1, LAD1,
AC119427.1, AC096677.2, IPO9, IPO9-AS1, SHISA4, LMOD1, PTPN7, PTPRVP, UBE2T, PPP1R12B, SYT2, TMEM183A, LINC01353, BTG2, BTG2-DT, REN, RPL21P19, PLEKHA6, PPP1R15B, ENSG00000288934, MDM4, LRRN2, NFASC, AC096675.1, RBBP5,
TMCC2, KLHDC8A, LEMD1-AS1, MIR135B, LEMD1, LEMD1-DT, CDK18, SLC60A1, RAB29, AC119673.1, RAB7B, IKBKE, AC244034.2, IL10, PLXNA2, IRF6, ENSG00000289700, SERTAD4, TRAF5, LPGAT1, LPGAT1-AS1, DTL, INTS7, PACC1, NENF,
LOC105372906, ENSG00000237980, FLVCR1, FLVCR1-DT, ENSG00000282718, VASH2, ANGEL2, PROX1, PROX1-AS1, KCNK2, KCTD3, GPATCH2, SPATA17, RRP15, TGFB2, ENSG00000232480, LYPLAL1, LYPLAL1-DT, SLC30A10, EPRS1, RAB3GAP2, MTARC2, HLX, HLX-AS1, ENSG00000289142,
CAPN2, TP53BP2, ENSG00000288999, FBXO28, DEGS1, CNIH4, WDR26, CNIH3, CNIH3-AS2, LBR, AC099066.1, SRP9, EPHX1, AL591895.1, MIR6741, PYCR2, ENSG00000255835, SDE2, ENSG00000289341, LIN9, STUM, ITPKB, LOC124904530, COQ8A, ZNF678,
JMJD4, LOC124904535, H2AC25, H2BC26, RNF187, ENSG00000279306, RNA5S17, RNA5SP18, LINC02815, RAB4A, RAB4A-AS1, RN7SKP276, NUP133, ENSG00000223635, GALNT2, AGT, TTC13, ARV1, TRIM67, GNPAT, FSAF1, SPRTN, EXOC8, ENSG00000287450, TSNAX,
TSNAX-DT, TSNAX-DISC1, ENSG00000287856, RN7SL299P, SIPA1L2, PCNX2, ENSG00000251508, COA6, COA6-AS1, TARBP1, IRF2BP2, LINC01132, ENSG00000289377, ENSG00000286263, LINC01348, LOC124904559, GNG4, LYST, ENSG00000229291, NID1, GPR137B, LGALS8, LGALS8-AS1, AL359921.2, HEATR1,
ACTN2, ENSG00000289628, LINC01139, AL359551.1, FMN2, RNU5F-8P, RGS7, LOC124904601, AL359764.2, EXO1, ENSG00000288723, ENSG00000213026, PLD5, SDCCAG8, CEP170, AKT3, LINC02774, ZBTB18, ENSG00000289055, CATSPERE, DESI2, KIF26B-AS1, ENSG00000235386, ENSG00000252011, ZNF695,
ZNF670-ZNF695, ZNF670, ZNF669, ENSG00000286747, LINC02897, FGFR3P6, RNA5SP82, ZNF496, ZNF496-DT, ENSG00000289728, SH3BP5L, MIR3124, ZNF672, ZNF692, ZNF692-DT, ZMYND11, DIP2C-AS1, LARP4B, PFKP-DT, PITRM1-AS1, KLF6, ENSG00000288755, AKR1E2, RBM17, MIR3155A,
ENSG00000289934, PRKCQ, PRKCQ-AS1, LOC105376387, ENSG00000270811, ENSG00000271251, LOC124902542, ENSG00000270111, ENSG00000289328, SFTA1P, USP6NL, USP6NL-AS1, ECHDC3, MIR548AK, CDC123, NUDT5, CAMK1D, ENSG00000289395, MCM10, BEND7, ENSG00000227175, FAM171A1, VIM, CACNB2, ARL5B,
PLXDC2, LOC124902388, ENSG00000279631, AL158211.3, LOC124902392, RNA5SP304, KIAA1217, ENSG00000277563, AL356113.1, ENSG00000228667, PRTFDC1, AL512598.1, ENSG00000285859, GPR158, GPR158-AS1, GAD2, ANKRD26, AL160291.1, LRRC37A6P, ENSG00000290843, WAC, ENSG00000254635, BAMBI, ENSG00000232624, ENSG00000289386,
MTPAP, ENSG00000241621, AL590068.1, ENSG00000237797, CCDC7, ENSG00000286409, ENSG00000228816, LINC00838, FZD8, ZNF37A, ENSG00000283930, ENSG00000290535, SEPTIN7P9, ZNF37BP, ENSG00000259869, RASGEF1A, LINC02633, ENSG00000230555, ZNF22-AS1, ZNF22, ALOX5, ENSG00000226964, ENSG00000279822, VSTM4, ERCC6,
CHAT, ASAH2B, AL589794.2, PRKG1, CSTF2T, ZWINT, LOC124902546, BICC1, FAM13C, ANK3, ENSG00000254271, CABCOCO1, ENSG00000289834, ARID5B, ZNF365, ENSG00000285837, LOC283045, ADO, AC067751.1, ENSG00000289487, CTNNA3, ATOH7, TET1, DDX21, SUPV3L1,
AIFM2, NPFFR1, NODAL, ADAMTS14, UNC5B, CDH23, ENSG00000230526, ENSG00000289592, SPOCK2, DNAJB12, MCU, PLA2G12B, P4HA1, NUDT13, SYNPO2L, BMS1P4-AGAP5, GLUD1P3, BMS1P4, ENSG00000290737, PLAU, ZNF503, AC010997.3, LRMDA, AC010997.2, AL731555.1,
LINC00856, AC012560.1, AC010163.1, AL583852.1, AL356753.1, AL133481.1, DYDC2, DYDC1, ENSG00000226659, NRG3, AL096706.1, GHITM, AL603756.1, LRIT2, RGR, MIR346, GRID1, LOC124902473, WAPL, WAPL-DT, LDB3, SNCG, MMRN2, NUTM2A-AS1, LINC00863,
KLLN, MLDHR, CH25H, LIPA, IFIT5, PANK1-AS1, KIF20B, AL157400.3, HTR7, RPP30, HECTD2, PPP1R3C, FGFBP3, CPEB3, MARCHF5, IDE, HHEX, ENSG00000285846, AL358613.2, FRA10AC1, LGI1, SLC35G1, PLCE1, TBC1D12, PAWRP1,
PDLIM1, CC2D2B, ZNF518A, AC021037.1, TLL2, TM9SF3, RNA5SP324, LOC112268065, ARHGAP19, ARHGAP19-SLIT1, PGAM1, ZDHHC16, EXOSC1, HOGA1, ENSG00000249967, MORN4, ZFYVE27, GOLGA7B, GOLGA7B-DT, CRTAC1, LOXL4, PYROXD2, OLMALINC, ENSG00000289301, SEC31B,
NDUFB8, ENSG00000255339, PDZD7, ENSG00000288844, LBX1, POLL, DPCD, FGF8, OGA, KCNIP2-AS1, ELOVL3, SLC68A1, ENSG00000272933, BORCS7, ENSG00000270316, AL358790.1, AS3MT, AL121929.1, SH3PXD2A-AS1, SLK, ENSG00000289744, LOC102724351, GSTO1, GSTO2, MIR4482,
ENSG00000228261, ITPRIP, AL360182.2, LOC105378482, ENSG00000289954, ZDHHC6, VTI1A, ENSG00000233547, CASP7, AFAP1L2, FHIP2A, GFRA1, SPMIP5, HSPA12A-AS1, HSPA12A, MIR3663HG, MIR3663, LINC00867, FAM204A, BAG3, SEC23IP, PLPP4, NSMCE4A, AC063960.2, HTRA1,
ENSG00000285955, C10orf88, NKX1-2, FAM53B, ABRAXAS2, EDRF1, EDRF1-DT, AL158835.2, BCCIP, UROS, FANK1, FANK1-AS1, AL589787.2, C10orf90, AL158166.1, ENSG00000232259, AL390236.1, MGMT, PWWP2B, AL451069.2, NKX6-2, CFAP46, ENSG00000224758, ENSG00000256925, VENTX,
MIR202HG, MIR202, AL592071.1, CALY, PGGHG, AC136475.3, IFITM3, B4GALNT4, SIGIRR, ANO9, LRRC56, MIR210, MIR210HG, TMEM80, AP006621.4, PANO1, AP006623.1, AP2A2, ENSG00000287935, BRSK2, IFITM10, AC068580.1, ENSG00000250644, AC068580.5, SYT8,
TNNI2, LSP1, AC051649.1, ENSG00000275666, ENSG00000276105, ENSG00000276494, SLC67A1-AS, PHLDA2, CARS1, AC108448.3, OSBPL5, ZNF195, NUP98, PGAP2, AC090587.2, MIR4687, TRIM68, TRIM6, TRIM6-TRIM34, TRIM5, CCKBR, APBB1, DNHD1, RRP8, ILK,
AC091564.2, TAF10, TPP1, AC091564.6, DCHS1, AC107884.2, CYB5R2, TUB, LMO1, STK33, RNA5SP330, MIR5691, AC079296.2, LINC02709, ENSG00000254554, IRAG1, LOC101928053, ZBED5, ZBED5-AS1, KC877392.1, ENSG00000286959, USP47, DKK3, PARVA, RASSF10,
ENSG00000254670, AC013762.1, PSMA1, ENSG00000256206, MIR6073, C11orf58, RPS13, PIK3C2A, ABCC8, ENSG00000287898, USH1C, OTOG, TPH1, SAAL1, ENSG00000255254, AC009652.1, ENSG00000255270, NAV2-AS5, NAV2-AS4, ENSG00000279266, ENSG00000171714, ANO3, ENSG00000254819, FIBIN, LGR4,
LGR4-AS1, ENSG00000177447, KCNA4, ENSG00000254489, MPPED2, DNAJC24, DCDC1, ENSG00000285283, WT1-AS, WT1, ENSG00000278822, ENSG00000273677, ENSG00000273908, ENSG00000276530, ENSG00000277119, PRRG4, QSER1, KIAA1549L, AL049629.1, ENSG00000284969, LMO2, SLC1A2-AS1, PRR5L, IFTAP, RAG2,
LRRC4C, AC068205.1, AC068205.2, ACCS, PRDM11, FREY1, AC068385.1, AC021573.1, MIR3161, SERPING1, YPEL4, ZDHHC5, CTNND1, LPXN, ZFP91, ENSG00000255073, LINC02739, ENSG00000256196, RNU6-933P, LINC02954, SAXO4, AP003559.1, SYT7, DAGLA, MYRF,
ASRGL1, AP003306.2, TUT1, ENSG00000255508, AP001458.1, INTS5, SNORA57, CSKMT, ENSG00000255432, C11orf98, UBXN1, GNG3, WDR74, RNU2-2, CHRM1, ATL3, SPINDOC, RNU6-1306P, OTUB1, FLRT1, AP000721.2, AP006333.2, AP006333.1, FERMT3, KCNK4,
CATSPERZ, CCDC88B, LOC102723878, ENSG00000289058, PYGM, BATF2, NAALADL1, POLA2, ENSG00000285816, AP000944.6, DPF2, FRMD8, ENSG00000278050, ENSG00000277599, ENSG00000289259, ENSG00000289883, ENSG00000279243, AP000769.6, ENSG00000290061, AP000769.2, MASCRNA, MAP3K11, MIR4489, RNASEH2C, SNX32,
SF3B2, CNIH2, ENSG00000245156, AP001107.2, YIF1A, TMEM151A, ENSG00000289560, CD248, RIN1, B4GAT1, B4GAT1-DT, AP001107.5, NPAS4, MRPL11, ENSG00000250105, CTSF, C11orf86, RHOD, AP001885.3, GRK2, TBC1D10C, CARNS1, GPR152, CABP4, GSTP1,
ENSG00000231793, ALDH3B1, LRP5, PPP6R3, GAL, ENSG00000250508, IGHMBP2, MRPL21, MRGPRF, MRGPRF-AS1, AP003071.1, ENSG00000260877, AP000439.3, ANO1, AP002336.2, ALG1L9P, FOLR1, PHOX2A, PDE2A, PDE2A-AS1, ENSG00000256007, DNAJB13, C2CD3, PPME1, KCNE3,
SPCS2, XRRA1, SNORD15A, ENSG00000255326, AP001922.6, WNT11, LINC02757, AP003119.1, AP003119.3, MYO7A, GDPD4, CLNS1A, KCTD14, LOC124902723, TENM4, FAM181B, DDIAS, ENSG00000269939, LOC124902727, CCDC89, SYTL2, CCDC83, ENSG00000279742, EED, ENSG00000288809,
CCDC81, ME3, PRSS23, NAALAD2, CHORDC1, ENSG00000280367, FAT3, AP000722.1, LINC02746, ENSG00000290774, SNORA25, ENSG00000279696, MRE11, ANKRD49, C11orf97, PIWIL4-AS1, AMOTL1, MTMR2, MIR1260B, MAML2, ARHGAP42, ARHGAP42-AS1, PGR, ENSG00000282728, CEP126,
CFAP300, BIRC3, BIRC2, ENSG00000288833, TMEM123, TMEM123-DT, MSANTD4, GUCY1A2, ASS1P13, ALKBH8, CUL5, AP003307.1, NPAT, ATM, DDX10, ZC3H12C, LOC124902752, POU2AF3, BTG4, HOATZ, CRYAB, HSPB2, HSPB2-C11orf52, BCO2, AP003100.2,
ENSG00000288070, NCAM1-AS2, DRD2, TMPRSS5, CLDN25, RBM7, C11orf71, ENSG00000255663, ENSG00000256717, ENSG00000279771, ENSG00000246100, ENSG00000236437, APOA5, SIK3, AP000936.1, BACE1, FXYD2, TREH, UPK2, CENATAC, ENSG00000255121, H2AX, LOC124900316, RNF26, C1QTNF5,
THY1, ENSG00000289553, NECTIN1-AS1, AP001360.1, LOC107984399, OAF, POU2F3, GRIK4, LOC101929227, TBCEL, ENSG00000289391, ENSG00000271022, MIR125B1, MIR100HG, MIR100, CRTAM, BSX, AP001970.1, CLMP, LOC124900305, GRAMD1B, VWA5A, ENSG00000229386, FYRD1, RNA5SP352,
ESAM-AS1, ROBO3, SLC37A2, TMEM218, ENSG00000289631, AP001007.2, PKNOX2, PKNOX2-DT, CHEK1, ENSG00000288907, DDX25, PUS3, ENSG00000257271, ENSG00000254607, KIRREL3-AS3, ENSG00000289398, MIR6090, KCNJ1, KCNJ5, BARX2, PRDM10, PRDM10-DT, AP003025.2, NTM, ENSG00000279711,
LINC02743, LINC02730, LINC02731, JAM3, ENSG00000254481, GLB1L3, ENSG00000289399, B3GAT1, B3GAT1-DT, LINC02684, AC007406.1, SLC6A12, LINC00942, WNT5B, ADIPOR2, CACNA2D4, ENSG00000151067, NRIP2, LOC124902860, PRMT8, ENSG00000242444, CCND2-AS1, ENSG00000290063, TIGAR, FERRY3,
RAD51AP1, KCNA6, TNFRSF1A, TAPBPL, CD27-AS1, ENSG00000269968, AC006064.1, IFFO1, LAG3, TPI1, U47924.3, SLC2A3, LINC00612, A2M-AS1, ENSG00000255958, YBX3, ETV6, MANSC1, GPR19, AC008115.1, DDX47, FAM234B, GRIN2B, ATF7IP, ENSG00000244573,
ENSG00000290040, PLBD1, PLBD1-AS1, RERG, PTPRO, STRAP, PLEKHA5, PDE3A, ENSG00000256879, RECQL, GOLT1B, ST8SIA1, BCAT1, ENSG00000278969, ENSG00000255921, RNU4-67P, AC022367.1, AC022509.3, SSPN, ITPR2, TM7SF3, MED21, BMAL2, MRPS35, ENSG00000256377,
KLHL42, MANSC4, AC009511.2, PTHLH, TSPAN11, ENSG00000291250, LINC02387, DENND5B, DENND5B-AS1, RPLP2P4, SYT10, ABCD2, SLC2A13, LRRK2, LINC01779, PDZRN4, AC090630.1, YAF2, TMEM117, DBX2, ENSG00000257319, ENSG00000273015, SCAF11, SLC38A2-AS1, LOC124902923,
SLC38A4, PCED1B, AC004466.2, AC121338.1, CCDC184, ZNF641, AC090115.1, CCNT1, DDX23, DRC2, RPL32P27, WNT10B, AC011603.3, DDN-AS1, RHEBL1, DHH, LMBR1L, TUBA1B, ENSG00000291295, FAIM2, AQP5-AS1, AQP6, COX14, AC074032.1, FAM186A,
TMPRSS12, TMT1A, ENSG00000289695, LETMD1, TFCP2, POU6F1, SLC4A8-AS1, AC068987.2, TMDD1, FIGNL2-DT, FIGNL2, ANKRD33, ACVRL1, TAMALIN, NR4A1AS, AC025259.1, KRT75, KRT78, ENSG00000257808, ATP5MC2, ENSG00000277994, HOXC10, ENSG00000251151, ENSG00000273049, HOXC9,
HOXC-AS1, ENSG00000273046, HOXC5, LINC02381, SMUG1, CBX5, HNRNPA1, ENSG00000289154, ENSG00000258086, ENSG00000289854, ITGA5, PDE1B, PPP1R1A, TMT1B, RDH5, GDF11, DNAJC14, TMEM198B, DGKA, RPS26, AC034102.3, AC034102.7, SMARCC2, AC073896.4, NABP2,
PAN2, RBMS2, ATP5F1B, SNORD59A, NACA, AC026120.3, ZBTB39, NEMP1, SHMT2, AC137834.2, GLI1, LOC124902947, DTX3, B4GALNT1, CYP27B1, LINC03235, LOC101927608, ATP23, LRIG3, LRIG3-DT, SLC16A7, MIRLET7I, LINC01465, RXYLT1, AC020611.2,
LEMD3, LOC124902953, AC026124.2, MSRB3, LINC02454, HMGA2-AS1, TMBIM4, ENSG00000228144, ENSG00000256077, SLC35E3, CPSF6, YEATS4, PTPRB, LGR5, RAB21, ATXN7L3B, AC025257.1, CAPS2, GLIPR1L2, ENSG00000198923, AC011611.2, PHLDA1-AS1, ACSS3, PPFIA2, SLC6A15,
RNU7-120P, DUSP6, GALNT4, ENSG00000270344, ENSG00000279939, LUM, BTG1, ENSG00000245904, LINC02391, AC073655.3, TMCC3, NDUFA12, NR2C1, METAP2, USP44, NTN4, SNRPF, SNRPF-DT, ENSG00000287454, CFAP54, NEDD1, ENSG00000257920, RMST, LINC02453, TMPO,
TMPO-AS1, SLC25A3, ACTR6, ENSG00000257489, GOLGA2P5, UTP20, AC063948.1, ENSG00000258230, GNPTAB, PAH, ASCL1, AC026108.2, C12orf42, AC084364.3, TDG, ENSG00000288744, ENSG00000289557, CKAP4, RFX4, AC007649.1, AC007540.1, ENSG00000257129, CMKLR1, SART3, AC007637.1,
TRPV4, MIR4497, GLTP, AC007834.1, TCHP, AC084876.1, C12orf76, ENSG00000286220, ENSG00000290863, ARPC3, HVCN1, CCDC63, CUX2, MAPKAPK5, MAPKAPK5-AS1, ENSG00000292259, MIR6861, RPH3A, DTX1, CFAP73, SDS, SDSL, AC009731.1, MAP1LC3B2, AC125603.3,
RNFT2, HRK, LOC105370024, CIT, RPLP0, PXN-AS1, AC004263.1, RNU4-2, SIRT4, PLA2G1B, MSI1, ENSG00000239881, AC003982.1, TRIAP1, GATC, SRSF9, POP5, AC069234.1, C12orf43, P2RX7, AC084018.2, LINC01089, SETD1B, LRRC43, VPS33A,
ENSG00000256861, CLIP1, ENSG00000289831, AC027290.1, ENSG00000280138, VPS37B, CDK2AP1, GTF2H3, EIF2B1, AC068790.6, LOC105370047, ENSG00000279071, ENSG00000280354, LOC124903045, RPL22P19, TMEM132B, LINC00939, LINC02826, ENSG00000279650, AC117500.3, PUS1, ENSG00000255992, LRCOL1, P2RX2, RNA5SP379,
RPS11P5, CHFR, ENSG00000236617, ZNF605, LOC124903064, ZNF26, ZNF84, ZNF84-DT, PSPC1, GJB2, CRYL1, ENSG00000279135, EEF1AKMT1, XPO4, LATS2, LINC00540, LINC00327, ENSG00000273167, MTMR6, ATP8A2, CDK8, AL159978.1, GPR12, ENSG00000232162, RASL11A,
GTF3A, GSX1, POMP, ENSG00000289569, MTUS2, LINC00427, AL353648.1, ENSG00000237879, ENSG00000236094, TEX26, TEX26-AS1, HSPH1, ENSG00000237637, ATP8A2P2, KL, AL627232.1, ENSG00000227911, ENSG00000285621, ENSG00000234535, SPART-AS1, SPART, CCNA1, ENSG00000230710, ENSG00000229473, KBTBD6,
KBTBD6-DT, MTRF1, CHCHD2P11, DNAJC15, AL162713.2, ENOX1, AL162713.1, CCDC122, LACC1, ENSG00000226519, SMIM2-AS1, SERP2, ENSG00000225727, NUFIP1, GPALPP1, AL138963.4, NUDT15, RCBTB2, AL157813.1, ENSG00000289900, LINC00462, CDADC1, ENSG00000288743, TRIM13, MIR3613,
GUCY1B2, TMEM272, ENSG00000285444, VPS36, ENSG00000290856, CNMD, PCDH8, ENSG00000288765, PCDH17, AL445288.1, TDRD3, DACH1, DIS3, PIBF1, AL353660.1, TBC1D4, CLN5, ENSG00000283208, AC001226.1, AL137140.1, EDNRB, OBI1-AS1, ENSG00000281721, ENSG00000237099, SLITRK1,
AL445647.1, ENSG00000234625, ENSG00000289204, LINC00391, CLDN10-AS1, CLDN10, HS6ST3, FARP1, SLC15A1, AL137139.2, ZIC5, AL355338.1, ZIC2, BIVM, ERCC5, ABHD13, ENSG00000279965, LOC101927712, ENSG00000279237, COL4A2, COL4A1, MIR8073, ENSG00000289010, AL353704.2, ARHGEF7-AS2,
LINC00354, SOX1, TUBGCP3, ENSG00000274922, ATP11A-AS1, AL356740.3, F10-AS2, LINC00552, ENSG00000232487, TTC5, AL356019.1, TEP1, ENSG00000259060, ENSG00000259144, AL161668.4, ZNF219, TMEM253, HNRNPC, METTL3, TRAV39, ENSG00000256221, TRAJ57, TRAJ56, TRAC, ENSG00000259003,
ENSG00000259054, RBM23, ENSG00000237054, PRMT5, PRMT5-DT, ENSG00000280129, C14orf93, SLC7A8, ENSG00000270433, PABPN1, SLC22A17, EFS, NGDN, ENSG00000157306, THTPA, JPH4, DHRS4, DHRS4-AS1, CARMIL3, CPNE6, REC8, MDP1, ENSG00000260669, RABGGTA, AL096870.6,
AL096870.8, CIDEB, LTB4R, SDR39U1, ENSG00000258744, AL079343.1, FOXG1, ENSG00000257126, LINC01551, LINC02282, PRKD1, ENSG00000287142, HECTD1, NUBPL, ENSG00000257155, ENSG00000258474, BAZ1A, PPP2R3C, PRORP, ENSG00000258790, BRMS1L, AL162311.3, AL133304.3, LINC00609, PAX9,
TRAPPC6B, PNN, MIA2, MIA2-AS1, KLHL28, TOGARAM1, FANCM, MIS18BP1, RPL10L, LRR1, RPS29, ENSG00000258568, AL139099.2, KLHDC1, NEMF, RN7SL3, ENSG00000214900, ENSG00000289531, LOC105370489, TMX1, GNG2, PSMC6, ENSG00000258503, LOC124903317, CNIH1,
SAMD4A, SOCS4, WDHD1, ENSG00000258469, ATG14, TMEM260, OTX2, PSMA3, TOMM20L, ENSG00000258658, DACT1, RTN1, LRRC9, AL133299.1, C14orf39, SIX4, MNAT1, PRKCH, PRKCH-AS1, PRKCH-AS2, HIF1A-AS3, SNAPC1, KCNH5, RHOJ, PPP2R5E,
ENSG00000261242, AKAP5, PPP1R36, PLEKHG3, ENSG00000289290, RAB15, ATP6V1D, EIF2S1, PLEK2, AL121820.2, ENSG00000287913, ENSG00000289626, AL391262.1, SLC39A9, ERH, CCDC177, SUSD6, LOC646548, COX16, RGS6, AC004828.2, PAPLN, AC005280.1, ACOT1, DNAL1,
MIDEAS-AS1, PTGR2, ENSG00000258653, SYNDIG1L, ENSG00000258425, DLST, RPS6KL1, EIF2B2, FOS, ENSG00000289844, TGFB3, ESRRB, AF111169.2, AC007686.4, ENSG00000289347, LINC02288, ZDHHC22, TMED8, SAMD15, ISM2, SNW1, SLIRP-OT1, ENSG00000258675, GALC, KCNK10,
SPATA7, ENSG00000258380, FOXN3, FOXN3-AS1, AL096869.3, TTC7B, LINC02321, DGLUCY, FBLN5, LGMN, CHGA, ITPK1, OTUB2, SERPINA12, SERPINA5, SCARNA13, TCL1B, BDKRB2, ENSG00000258691, BDKRB1, PAPOLA, ENSG00000260806, AL137786.2, AL137786.3, LINC01550,
HHIPL1, EML1, MIR151B, MIR345, RN7SKP92, BEGAIN, MEG3, SNORD114-10, SNORD114-9, ENSG00000225746, MIR377, LOC105370670, AL355836.2, AL355836.3, DIO3, DIO3OS, MIR1247, ENSG00000258404, AL118558.3, ENSG00000289482, MIR4309, LINC02323, AL132801.1, TRAF3, TNFAIP2,
ENSG00000259717, ENSG00000289917, ENSG00000259374, MARK3, CKB, TRMT61A, ENSG00000260285, RNU7-160P, AL049840.4, MIR203A, MIR203B, LINC02691, LINC02280, AL583722.2, VESTAR, LOC124903398, RPS20P33, AL928654.2, CRIP1, ENSG00000257341, MIR8071-2, IGHV4-30-2, IGHVIII-82, AC126407.1, ENSG00000260232,
SNRPN, ENSG00000214265, SNURF, GABRB3, OCA2, HERC2P9, ENSG00000291259, APBA2, CHRFAM7A, WHAMMP4, ENSG00000289083, ENSG00000289397, FAN1, LINC02352, ENSG00000223509, LINC02256, LOC105370759, RYR3, RYR3-DT, AVEN, EMC7, PGBD4, EMC4, NOP10, NUTM1,
GOLGA8A, ACTC1, GJD2-DT, DPH6, DPH6-DT, CDIN1, AC078909.1, LINC01852, TSLIG3B, RASGRP1, LOC105370777, THBS1, SRP14, SRP14-DT, ENSG00000259409, INAFM2, IVD, CCDC32, RPUSD2, C15orf62, OIP5, NUSAP1, RPAP1, ENSG00000259838, LOC105370792,
SPTBN5, VPS39, ENSG00000261002, ZNF106, ENSG00000260282, MAPDA, LCMT2, RNU6-554P, PDIA3, CATSPER2P1, MIR1282, MFAP1, CTDSPL2, ENSG00000259595, TRIM69, SORD, GATM, AC025580.3, SLC30A4, ENSG00000179362, AC090527.3, SLC12A1, MYEF2, CTXN2, ENSG00000259235,
FBN1, FBN1-DT, CEP152, ENSG00000259700, SHC4, EID1, GALK2, COPS2, ENSG00000259467, DTWD1, FAM227B, GABPB1, ENSG00000244879, GABPB1-IT1, USP8, TRPM7, LOC128092252, AP4E1, ENSG00000273674, DMXL2, TMOD2, AC026770.1, LEO1, ENSG00000259712, MYO5C,
ATOSA, ENSG00000287500, PIGB, PIGBOS1, PYGO1, ENSG00000285805, RNU6-1287P, ZNF280D, LINC01413, ENSG00000260870, POLR2M, ALDH1A2, LIPC-AS1, SLTM, LDHAL6B, MYO1E, FAM81A, GTF2A2, RORA, AC009560.1, VPS13C, ENSG00000259251, C2CD4A, TLN2, AC103740.2,
AC087612.1, AC007950.2, ENSG00000259589, CIAO2A, PCLAF, ENSG00000259316, RBPMS2, ANKDD1A, RASL12, CILP, SNORA24B, ENSG00000259346, DPP8, TIPIN, SNAPC5, MIR4512, LCTL, SMAD3-AS1, MAP2K5, MAP2K5-DT, SKOR1, RNU6-1, SKOR1-AS1, PIAS1, ITGA11,
SPESP1, SPESP1-NOX5, EWSAT1, KIF23, KIF23-AS1, RPLP1, TLE3, LRRC49, LARP6, THAP10, HEXA, HEXA-AS1, ENSG00000260729, LOC646665, LOC100420930, INSYN1, LOXL1, ISLR, LOC124903523, STRA6, AC023300.1, CCDC33, CCDC33-AS1, ENSG00000277718, LOC124900366,
ENSG00000260103, AC012435.3, MPI, COX5A, PPCDC, ENSG00000260483, PRMT2IP, COMMD4, AC105020.6, CSPG4, TMEM266, ETFA, RCN2, TSPAN3, LOC105370906, LINGO1-AS1, ENSG00000290666, ENSG00000290667, TBC1D2B, SH2D7, ENSG00000259562, HYKK, PSMA4, ABHD17C, CEMIP,
CFAP161, STARD5, LOC105370921, ENSG00000259692, MEX3B, WHAMM, RAMAC, C15orf40, ENSG00000288850, ENSG00000260608, TM6SF1, AC024270.5, SH3GL3, ENSG00000254779, LOC105370947, WDR73, NMB, RNU6-339P, AC021739.2, AC021739.5, ENSG00000259416, AGBL1-AS1, NTRK3, MRPS11, MRPL46
